Organism: Homo sapiens
Source: Enrichr library Rummagene transcription factors
Set type: gene sets mined from supplementary tables of open-access papers
Resource: https://rummagene.com/

Genes (39):
- TMEM229A (transmembrane protein 229A)
- UPK3BL1 (uroplakin 3B like 1)
- PMM1 (phosphomannomutase 1)
- SMARCA1 (SNF2 related chromatin remodeling ATPase 1)
- FOXJ1 (forkhead box J1)
- FBXW11 (F-box and WD repeat domain containing 11)
- FAM234A (family with sequence similarity 234 member A)
- DNAJC3 (DnaJ heat shock protein family (Hsp40) member C3)
- OR6B3 (olfactory receptor family 6 subfamily B member 3)
- ATF3 (activating transcription factor 3)
- MCRIP1 (MAPK regulated corepressor interacting protein 1)
- PSMD8 (proteasome 26S subunit, non-ATPase 8)
- KLHL6 (kelch like family member 6)
- CNFN (cornifelin)
- TAF13 (TATA-box binding protein associated factor 13)
- TSLIG3C (tRNA splicing ligase complex subunit 3C)
- C2CD4A (C2 calcium dependent domain containing 4A)
- CIAO1 (cytosolic iron-sulfur assembly component 1)
- WDR83 (WD repeat domain 83)
- ACKR4 (atypical chemokine receptor 4)
- RDM1 (RAD52 motif containing 1)
- ADPRM (ADP-ribose/CDP-alcohol diphosphatase, manganese dependent)
- CFAP20 (cilia and flagella associated protein 20)
- WIPF2 (WAS/WASL interacting protein family member 2)
- KDM5D (lysine demethylase 5D)
- FRMPD3 (FERM and PDZ domain containing 3)
- PIM2 (Pim-2 proto-oncogene, serine/threonine kinase)
- UBE2QL1 (ubiquitin conjugating enzyme E2 QL1)
- DCTN5 (dynactin subunit 5)
- H2BC5 (H2B clustered histone 5)
- MMP23B (matrix metallopeptidase 23B)
- SLC30A3 (solute carrier family 30 member 3)
- NAP1L2 (nucleosome assembly protein 1 like 2)
- HDAC1 (histone deacetylase 1)
- RBM4B (RNA binding motif protein 4B)
- OR6B2 (olfactory receptor family 6 subfamily B member 2)
- YY2 (YY2 transcription factor)
- RPS4X (ribosomal protein S4 X-linked)
- DDX3X (DEAD-box helicase 3 X-linked)

Set: PMC10335698-pone.0285806.s007.xlsx-DMKN-shRNA KD Vs ShSrc-Unnamed 11 AR
Study: PMC10335698
